Organism: Saccharomyces cerevisiae S288C
Source: Saccharomyces Genome Database phenotype annotations

Genes whose perturbation gives this phenotype (1):
- ADH2 (alcohol dehydrogenase ADH2): unspecified, classical genetics PMID:1105150

Phenotype: resistance to chemicals: increased (allyl alcohol)
Parent terms: is a resistance to chemicals: increased
